Gene set: retinopathy of prematurity
Species: Homo sapiens
Database: Harmonizome dataset GAD Gene-Disease Associations
Set type: disease
Association: gene-disease associations curated from genetic association studies
Measurement: genetic association by data aggregation from genome-wide association and other genetic association studies

Genes (18):
CFH, ALDH2, SERPINF1, IL1A, IL1B, TRAF2, EPO, NDP, TNF, EPAS1, IGF1, NOS3, ESR1, FZD4, ANGPT2, TGFB1, VEGFA, HIF1A
